Raynaud Disease
Homo sapiens, Harmonizome dataset DisGeNET Gene-Disease Associations

OMIM mapping confirmed by DO. [SN]. (Human Disease Ontology, DOID_10300)

Link: https://www.disgenet.org/browser/0/1/0/C0034734
Set type: disease
Association: gene-disease associations curated from genetic association studies
Measurement: genetic association by data aggregation from genome-wide association and other genetic association studies

Genes (7):
- GSTM1 (glutathione S-transferase mu 1)
- GSTT1 (glutathione S-transferase theta 1)
- IL1A (interleukin 1 alpha)
- IFNA2 (interferon alpha 2)
- IL1B (interleukin 1 beta)
- VEGFA (vascular endothelial growth factor A)
- POR (cytochrome p450 oxidoreductase)
